Organism: Danio rerio
Source: ZFIN single-gene phenotypes, by affected structure or process (part 2 of 2)
Aspect: zebrafish anatomy

Genes whose perturbation gives this phenotype, continued:
- nop58: (circular) nop58<hi3118Tg/hi3118Tg> ZDB-PUB-040708-1; (quality) nop58<hi3118Tg> ZDB-PUB-060503-2; (grey) nop58<hi3118Tg/hi3118Tg> ZDB-PUB-040708-1
- nostrin: (edematous) WT + MO1-nostrin ZDB-PUB-090429-8
- notch1a: (mucus secreting cell increased amount) notch1a<th35b/th35b> ZDB-PUB-211230-51
- nr5a1a (nuclear receptor subfamily 5, group A, member 1a): (edematous) nr5a1a<zf2083/+> (AB) ZDB-PUB-171210-6
- nup205: (circular) nup205<hi557Tg/hi557Tg> ZDB-PUB-040708-1
- opa1: (edematous) AB + MO1-opa1 ZDB-PUB-130408-11; (increased size) AB + MO1-opa1 ZDB-PUB-130408-11
- pabpc1a: (grey) pabpc1a<hi3202bTg/hi3202bTg> ZDB-PUB-040708-1; (quality) pabpc1a<hi3202bTg> ZDB-PUB-060503-2; (circular) pabpc1a<hi3202bTg/hi3202bTg> ZDB-PUB-040708-1
- pald1a: (edematous) WT + MO1-pald1a + MO2-pald1a ZDB-PUB-090429-4
- pax2a: (morphology) pax2a<szu2/szu2> ZDB-PUB-201002-185; (morphology) pax2a<szu2/+> ZDB-PUB-201002-185
- pbx4: (quality) pbx4<hi1126Tg> ZDB-PUB-060503-2; (quality) pbx4<hi933Tg> ZDB-PUB-060503-2
- pes1: (increased size) pes<hi2Tg/hi2Tg> ZDB-PUB-970207-3; (grey) pes<hi2Tg/hi2Tg> ZDB-PUB-040708-1; (circular) pes<hi2Tg/hi2Tg> ZDB-PUB-040708-1
- pex13 (peroxisomal biogenesis factor 13): (peroxisome decreased amount) AB + MO2-pex13 ZDB-PUB-100621-36
- pgrmc1 (progesterone receptor membrane component 1): (increased size) pgrmc1<ecu4/ecu4> ZDB-PUB-181016-9
- pkdccb: (increased size) WT + MO1-pkdccb ZDB-PUB-130416-20
- pla2g12b: (color) pla2g12b<sa659/sa659> ZDB-PUB-171122-14
- plce1 (phospholipase C, epsilon 1): (edematous) TL + MO1-plce1 ZDB-PUB-061108-26
- plpp1b (phospholipid phosphatase 1b): (edematous) WT + MO1-plpp1b + MO2-plpp1b ZDB-PUB-090429-4
- plrg1: (quality) plrg1<hi3174aTg> ZDB-PUB-060503-2; (quality) plrg1<hi1902Tg> ZDB-PUB-060503-2; (grey) plrg1<hi3174aTg/hi3174aTg> ZDB-PUB-040708-1; 1 more
- pogza: (edematous) WT + MO1-pogza ZDB-PUB-151109-1
- pola1: (circular) pola1<hi1146Tg/hi1146Tg> ZDB-PUB-040708-1
- pole2: (circular) pole2<hi783Tg/hi783Tg> ZDB-PUB-040708-1
- polr1a: (grey) polr1a<hi3639Tg/hi3639Tg> ZDB-PUB-040708-1; (circular) polr1a<hi3639Tg/hi3639Tg> ZDB-PUB-040708-1; (quality) polr1a<hi3639Tg> ZDB-PUB-060503-2
- polr1d: (circular) polr1d<hi2393Tg/hi2393Tg> ZDB-PUB-040708-1
- polr1f (RNA polymerase I subunit F): (swollen) polr1f<hi2573aTg/hi2573aTg> ZDB-PUB-040708-1; (circular) polr1f<hi2573aTg/hi2573aTg> ZDB-PUB-040708-1; (grey) polr1f<hi2573aTg/hi2573aTg> ZDB-PUB-040708-1; 1 more
- polr2g: (morphology) polr2g<hi3685Tg/hi3685Tg> ZDB-PUB-080826-21; (quality) polr2g<hi3685Tg> ZDB-PUB-060503-2
- popdc1 (popeye domain cAMP effector 1): (protruding) WT + MO2-popdc1 ZDB-PUB-121010-19; (protruding) WT + MO1-popdc1 ZDB-PUB-121010-19
- pou5f3: (microtubule cytoskeleton organization process quality) pou5f3<m793/m793> ZDB-PUB-171231-2; (microtubule polymerization process quality) pou5f3<m793/m793> ZDB-PUB-171231-2; (microtubule area density) pou5f3<m793/m793> ZDB-PUB-171231-2; 3 more
- ppih: (edematous) WT + MO1-ppih + MO2-ppih ZDB-PUB-090429-4
- ppox: (autofluorescence) WT + MO1-ppox + MO2-ppox ZDB-PUB-080616-23; (necrotic) ppox<tia048/tia048> (TU) ZDB-PUB-080616-23; (autofluorescence) ppox<tia048/tia048> (TU) ZDB-PUB-080616-23; 1 more
- ppp1cab: (edematous) WT + MO1-ppp1cab + MO2-ppp1cab ZDB-PUB-090429-4
- ppp1cc: (edematous) WT + MO1-ppp1cc + MO2-ppp1cc ZDB-PUB-090429-4
- ppp1r12a: (edematous) ppp1r12a<hi2653Tg/hi2653Tg> ZDB-PUB-040708-1
- ppp4ca: (edematous) WT + MO1-ppp4ca + MO2-ppp4ca ZDB-PUB-090429-4
- prkci: (quality) prkci<hi3208Tg> ZDB-PUB-060503-2
- prmt1: (increased size) WT + MO1-prmt1 ZDB-PUB-110119-4
- prmt8b (protein arginine methyltransferase 8b): (swollen) WT + MO2-prmt8b ZDB-PUB-130416-8; (swollen) WT + MO2-prmt8b + MO5-tp53 ZDB-PUB-130416-8
- psm7: (opaque) psm7<zf123/zf123> (AB) ZDB-PUB-080826-21
- psmc6: (circular) psmc6<hi3593Tg/hi3593Tg> ZDB-PUB-040708-1; (quality) psmc6<hi3593Tg> ZDB-PUB-060503-2; (grey) psmc6<hi3593Tg/hi3593Tg> ZDB-PUB-040708-1
- ptbp1a: (opaque) ptbp1a<p50ada> ZDB-PUB-090814-10
- ptpn22: (increased size) f1Tg + MO2-ptpn22 ZDB-PUB-221228-3
- ptpra: (edematous) WT + MO1-ptpra ZDB-PUB-100302-20
- puo: (quality) puo<cm22> ZDB-PUB-060503-2
- rab25a: (cytoskeleton disorganized) rab25a<uot10/uot10> ZDB-PUB-210324-8; (cytoskeleton disorganized) rab25a<uot9/uot9> ZDB-PUB-210324-8
- rab25b: (cytoskeleton disorganized) rab25b<uot11/uot11> ZDB-PUB-210324-8
- rab3b: (edematous) WT + MO1-rab3b ZDB-PUB-090429-8
- rack1: (edematous) WT + MO1-rack1 + MO2-rack1 ZDB-PUB-090429-4
- rae1: (increased size) rae1<sa2291/sa2291> (TL) ZDB-PUB-120207-1
- ralbb: (edematous) WT + MO1-ralbb + MO2-ralbb ZDB-PUB-090429-4
- rbbp6: (grey) rbbp6<hi2993Tg/hi2993Tg> ZDB-PUB-040708-1; (circular) rbbp6<hi2993Tg/hi2993Tg> ZDB-PUB-040708-1; (quality) rbbp6<hi2993Tg> ZDB-PUB-060503-2
- rbm24a: (concave) WT + MO5-rbm24a ZDB-PUB-120223-14; (concave) WT + MO3-rbm24a ZDB-PUB-120223-14; (concave) sd2Tg; y1Tg + MO5-rbm24a ZDB-PUB-120223-14; 3 more
- rbp4: (low brightness) WT + MO1-rbp4 ZDB-PUB-071023-20; (increased size) WT + MO1-rbp4 ZDB-PUB-071023-20
- rnf213a: (edematous) rnf213a<zf1060/zf1060> ZDB-PUB-160430-9
- rnpc3: (physical object quality) rnpc3<s846/s846> ZDB-PUB-140429-11
- rou: (physical object quality) rou<p251/p251> (AB/TU) ZDB-PUB-120404-16
- rpl11: (grey) WT + MO1-rpl11 ZDB-PUB-090112-14; (circular) WT + MO1-rpl11 ZDB-PUB-090112-14; (grey) rpl11<hi3820bTg/hi3820bTg> ZDB-PUB-040708-1; 4 more
- rpl12: (grey) rpl12<hi3076Tg/hi3076Tg> ZDB-PUB-040708-1; (quality) rpl12<hi3076Tg> ZDB-PUB-060503-2; (circular) rpl12<hi3076Tg/hi3076Tg> ZDB-PUB-040708-1
- rpl13: (grey) rpl13<hi1016Tg/hi1016Tg> ZDB-PUB-040708-1; (circular) rpl13<hi1016Tg/hi1016Tg> ZDB-PUB-040708-1
- rpl14: (circular) rpl14<hi823Tg/hi823Tg> ZDB-PUB-040708-1; (grey) rpl14<hi823Tg/hi823Tg> ZDB-PUB-040708-1
- rpl19: (circular) rpl19<hi1987Tg/hi1987Tg> ZDB-PUB-040708-1; (grey) rpl19<hi1987Tg/hi1987Tg> ZDB-PUB-040708-1
- rpl24: (non-functional) rpl24<hi1284Tg/hi1284Tg> ZDB-PUB-040708-1
- rpl28: (quality) rpl28<hi3893Tg> ZDB-PUB-060503-2; (grey) rpl28<hi3893Tg/hi3893Tg> ZDB-PUB-040708-1; (circular) rpl28<hi3893Tg/hi3893Tg> ZDB-PUB-040708-1
- rpl35: (circular) rpl35<hi258Tg/hi258Tg> ZDB-PUB-040708-1
- rpl36: (circular) rpl36<hi1807Tg/hi1807Tg> ZDB-PUB-040708-1; (non-functional) rpl36<hi1807Tg/hi1807Tg> ZDB-PUB-040708-1
- rpl36a: (circular) rpl36a<hi10Tg/hi10Tg> ZDB-PUB-040708-1
- rpl6 (ribosomal protein L6): (quality) rpl6<hi3655bTg> ZDB-PUB-060503-2; (circular) rpl6<hi3655bTg/hi3655bTg> ZDB-PUB-040708-1
- rpl7: (circular) rpl7<hi1061Tg/hi1061Tg> ZDB-PUB-040708-1; (grey) rpl7<hi1061Tg/hi1061Tg> ZDB-PUB-040708-1
- rpl7l1: (swollen) rpl7l1<hi1793Tg/hi1793Tg> ZDB-PUB-040708-1; (non-functional) rpl7l1<hi1793Tg/hi1793Tg> ZDB-PUB-040708-1; (circular) rpl7l1<hi1793Tg/hi1793Tg> ZDB-PUB-040708-1
- rpl9: (circular) rpl9<hi1422Tg/hi1422Tg> ZDB-PUB-040708-1
- rplp1: (circular) rplp1<hi1444Tg/hi1444Tg> ZDB-PUB-040708-1; (grey) rplp1<hi1444Tg/hi1444Tg> ZDB-PUB-040708-1
- rps11: (circular) rps11<hi2799Tg/hi2799Tg> ZDB-PUB-040708-1; (quality) rps11<hi2799Tg> ZDB-PUB-060503-2; (grey) rps11<hi2799Tg/hi2799Tg> ZDB-PUB-040708-1
- rps12 (ribosomal protein S12): (circular) rps12<hi1227Tg/hi1227Tg> ZDB-PUB-040708-1
- rps14: (edematous) rps14<zf626/zf626> (AB) ZDB-PUB-160525-11
- rps15 (ribosomal protein S15): (circular) rps15<hi2430Tg/hi2430Tg> ZDB-PUB-040708-1; (grey) rps15<hi2430Tg/hi2430Tg> ZDB-PUB-040708-1
- rps15a (ribosomal protein S15a): (circular) rps15a<hi2649Tg/hi2649Tg> ZDB-PUB-040708-1
- rps18: (circular) rps18<hi1026Tg/hi1026Tg> ZDB-PUB-040708-1
- rps29: (grey) rps29<hi2903Tg/hi2903Tg> ZDB-PUB-040708-1; (circular) rps29<hi2903Tg/hi2903Tg> ZDB-PUB-040708-1
- rps5: (circular) rps5<hi577bTg/hi577bTg> ZDB-PUB-040708-1; (non-functional) rps5<hi577bTg/hi577bTg> ZDB-PUB-040708-1
- rps7: (circular) rps7<hi1034bTg/hi1034bTg> ZDB-PUB-040708-1; (grey) rps7<hi1034bTg/hi1034bTg> ZDB-PUB-040708-1
- rpsa: (circular) rpsa<hi1479Tg/hi1479Tg> ZDB-PUB-040708-1; (grey) rpsa<hi1479Tg/hi1479Tg> ZDB-PUB-040708-1
- rrm2 (ribonucleotide reductase M2 polypeptide): (circular) rrm2<hi688Tg/hi688Tg> ZDB-PUB-040708-1
- rrp1: (quality) rrp1<hi2689Tg> ZDB-PUB-060503-2; (circular) rrp1<hi2689Tg/hi2689Tg> ZDB-PUB-040708-1; (grey) rrp1<hi2689Tg/hi2689Tg> ZDB-PUB-040708-1; 1 more
- sat: (quality) sat<m465> (AB) ZDB-PUB-060503-2
- sat1b: (edematous) WT + MO1-sat1b + MO2-sat1b ZDB-PUB-090429-4
- sbno1: (increased size) WT + MO1-sbno1 ZDB-PUB-111011-8
- sbno2a: (increased size) WT + MO1-sbno2a ZDB-PUB-111011-8
- sdad1: (circular) sdad1<hi297Tg/hi297Tg> ZDB-PUB-040708-1; (grey) sdad1<hi297Tg/hi297Tg> ZDB-PUB-040708-1
- sdc2: (increased size) AB + MO5-sdc2 ZDB-PUB-090828-15; (increased size) AB + MO4-sdc2 ZDB-PUB-090828-15
- septin15: (edematous) WT + MO1-septin15 ZDB-PUB-140410-21
- sf3b1 (splicing factor 3b, subunit 1): (grey) sf3b1<hi3394aTg/hi3394aTg> ZDB-PUB-040708-1; (circular) sf3b1<hi3394aTg/hi3394aTg> ZDB-PUB-040708-1; (quality) sf3b1<hi3394aTg> ZDB-PUB-060503-2
- sf3b4: (circular) sf3b4<hi1159Tg/hi1159Tg> ZDB-PUB-040708-1
- sf3b5: (circular) sf3b5<hi2271Tg/hi2271Tg> ZDB-PUB-040708-1; (quality) sf3b5<hi2271Tg> ZDB-PUB-060503-2
- sfpq: (shape) sfpq<hi1779Tg/hi1779Tg> ZDB-PUB-040708-1; (swollen) sfpq<hi1779Tg/hi1779Tg> ZDB-PUB-040708-1
- shoc2 (SHOC2 leucine rich repeat scaffold protein): (increased size) WT + MO1-shoc2 ZDB-PUB-181018-7; (decreased size) shoc2<uky101/uky101> ZDB-PUB-181018-7; (decreased size) shoc2<uky102/uky102> ZDB-PUB-181018-7
- si:ch211-114c12.2: (grey) si:ch211-114c12.2<hi37Tg/hi37Tg> ZDB-PUB-040708-1
- skp1: (grey) skp1<hi3970Tg/hi3970Tg> ZDB-PUB-040708-1; (circular) skp1<hi3970Tg/hi3970Tg> ZDB-PUB-040708-1; (quality) skp1<hi3970Tg> ZDB-PUB-060503-2
- slc25a17: (area) WT + MO2-slc25a17 ZDB-PUB-190613-5; (area) WT + MO1-slc25a17 ZDB-PUB-190613-5
- slc2a1a: (edematous) zf565Tg + MO3-slc2a1a ZDB-PUB-141112-7
- slc2a1b: (edematous) zf565Tg + MO2-slc2a1b ZDB-PUB-141112-7
- slc30a1a: (increased size) WT + MO1-slc30a1a + MO4-tp53 ZDB-PUB-200403-148; (increased size) slc30a1a<sa17/sa17> (TL) ZDB-PUB-200403-148
- smc1al: (dark grey) smc1al<hi1113aTg/hi1113aTg> ZDB-PUB-040708-1; (circular) smc1al<hi1113aTg/hi1113aTg> ZDB-PUB-080826-21; (circular) smc1al<hi1113aTg/hi1113aTg> ZDB-PUB-040708-1; 1 more
- smo: (grey) smo<hi1640Tg/hi1640Tg> ZDB-PUB-080826-21; (morphology) smo<hi1640Tg/hi1640Tg> ZDB-PUB-080826-21; (grey) smo<hi229Tg/hi229Tg> ZDB-PUB-040708-1; 1 more
- snord118a: (morphology) snord118a<ue501/ue501>; s843Tg ZDB-PUB-200504-2
- snrpd1: (circular) snrpd1<hi601Tg/hi601Tg> ZDB-PUB-040708-1
- snrpf: (grey) snrpf<hi3808Tg/hi3808Tg> ZDB-PUB-040708-1; (quality) snrpf<hi3808Tg> ZDB-PUB-060503-2
- soat2: (increased size) AB + MO1-soat2 ZDB-PUB-161211-2
- solr: (quality) solr<m461> (AB) ZDB-PUB-060503-2
- spast: (agenesis) WT + MO4-spast ZDB-PUB-180808-5
- spi1a: (lacks parts or has fewer parts of type granulocyte) WT + MO2-spi1a ZDB-PUB-090112-17; (lacks parts or has fewer parts of type macrophage) WT + MO2-spi1a ZDB-PUB-090112-17
- spi1b: (lacks parts or has fewer parts of type granulocyte) WT + MO1-spi1b ZDB-PUB-090112-17; (lacks parts or has fewer parts of type macrophage) WT + MO1-spi1b ZDB-PUB-090112-17
- spns1: (opaque) spns1<hi891Tg/hi891Tg> ZDB-PUB-161123-2; (opaque) WT + MO1-spns1 ZDB-PUB-161123-2; (opaque) WT + MO1-spns1 ZDB-PUB-080826-21; 6 more
- spz: (quality) spz<m250> (AB) ZDB-PUB-060503-2
- stac3: (cellular senescence increased process quality) stac3<biu103/biu103> (AB) ZDB-PUB-241127-26; (lipid increased amount) stac3<biu103/biu103> (AB) ZDB-PUB-241127-26
- sulf1: (edematous) lri500Tg + MO4-sulf1 ZDB-PUB-190821-4
- sulf2a: (edematous) lri500Tg + MO2-sulf2a ZDB-PUB-190821-4
- sulf2b: (edematous) lri500Tg + MO1-sulf2b ZDB-PUB-190821-4
- supt6h: (dark grey) supt6h<hi1621Tg/hi1621Tg> ZDB-PUB-040708-1; (shape) supt6h<hi1621Tg/hi1621Tg> ZDB-PUB-040708-1
- surf1: (edematous) WT + MO1-surf1 ZDB-PUB-070907-25
- surf6: (grey) surf6<hi1769Tg/hi1769Tg> ZDB-PUB-040708-1; (circular) surf6<hi1769Tg/hi1769Tg> ZDB-PUB-040708-1
- taf2: (grey) taf2<hi2491Tg/hi2491Tg> ZDB-PUB-040708-1; (swollen) taf2<hi2491Tg/hi2491Tg> ZDB-PUB-040708-1
- tbx16 (T-box transcription factor 16): (teardrop-shaped) tbx16<hi2109Tg/hi2109Tg> ZDB-PUB-040708-1; (condensed) tbx16<hi2109Tg/hi2109Tg> ZDB-PUB-040708-1
- tbx5a: (mislocalised) AB + MO2-tbx5a ZDB-PUB-181212-15
- tbx5b: (mislocalised) AB + MO1-tbx5b ZDB-PUB-181212-15
- tcn2: (increased area) tcn2<zf3057/zf3057> (AB/TU) ZDB-PUB-210705-6
- tcp1: (grey) tcp1<hi491Tg/hi491Tg> ZDB-PUB-040708-1
- tfpi2: (increased size) WT + MO1-tfpi2 ZDB-PUB-141217-21; (increased size) WT + MO2-tfpi2 ZDB-PUB-141217-21; (increased size) AB + MO1-tfpi2 ZDB-PUB-130710-59; 1 more
- timm23a: (circular) timm23a<hi887Tg/hi887Tg> ZDB-PUB-040708-1; (grey) timm23a<hi887Tg/hi887Tg> ZDB-PUB-040708-1
- tmprss6: (increased size) WT + MO1-tmprss6 ZDB-PUB-110207-19
- tnfsf18: (constricted) TU + MO1-tnfsf18 ZDB-PUB-090716-24
- top2a: (circular) top2a<hi3635Tg/hi3635Tg> ZDB-PUB-040708-1; (quality) top2a<hi3635Tg> ZDB-PUB-060503-2
- trappc11: (non-functional) trappc11<hi1532bTg/hi1532bTg> ZDB-PUB-040708-1
- trim33: (macrophage increased amount) trim33<t30813/t30813>; i114Tg; ump2Tg ZDB-PUB-170721-7
- trim71 (tripartite motif containing 71, E3 ubiquitin protein ligase): (shape) WT + MO1-trim71 ZDB-PUB-071001-6
- u2af1 (U2 small nuclear RNA auxiliary factor 1): (circular) u2af1<hi199Tg/hi199Tg> ZDB-PUB-040708-1
- uhrf1: (increased size) uhrf1<hi272Tg/hi272Tg> ZDB-PUB-070210-27
- unc45b: (edematous) AB + MO1-unc45b ZDB-PUB-061229-29
- unga: (deformed) WT + MO1-unga ZDB-PUB-140513-134
- unm_m488: (quality) unm_m488<m488> (AB) ZDB-PUB-060503-2
- unm_m514: (quality) unm_m514<m514> (AB) ZDB-PUB-060503-2
- unm_m613: (morphology) unm_m613<m613/m613> (AB) ZDB-PUB-970210-18; (quality) unm_m613<m613> (AB) ZDB-PUB-060503-2
- unm_t31079: (spatial pattern) unm_t31079<t31079> (TU) ZDB-PUB-060606-1
- unm_t31082: (structure) unm_t31082<t31082> (TU) ZDB-PUB-060606-1
- unm_ta76a: (quality) unm_ta76a<ta76a> ZDB-PUB-060503-2
- unm_tu274a: (quality) unm_tu274a<tu274a> ZDB-PUB-060503-2
- unm_ws21322tg: (composition) unm_ws21322tg<ws21322Tg/ws21322Tg> ZDB-PUB-150404-2
- usb1 (U6 snRNA biogenesis 1): (edematous) AB + MO3-usb1 ZDB-PUB-151103-3; (edematous) AB + MO4-usb1 ZDB-PUB-151103-3
- usp12b: (deformed) AB + MO1-usp12b ZDB-PUB-100105-30
- usp18: (deformed) WT + MO1-usp18 ZDB-PUB-100105-30
- usp36: (deformed) AB + MO1-usp36 ZDB-PUB-100105-30
- uspl1: (quality) uspl1<hi3662Tg> ZDB-PUB-060503-2; (circular) uspl1<hi3662Tg/hi3662Tg> ZDB-PUB-040708-1; (grey) uspl1<hi3662Tg/hi3662Tg> ZDB-PUB-040708-1
- utp11: (circular) utp11<hi2937Tg/hi2937Tg> ZDB-PUB-040708-1; (quality) utp11<hi2937Tg> ZDB-PUB-060503-2; (grey) utp11<hi2937Tg/hi2937Tg> ZDB-PUB-040708-1
- utp4: (increased size) WT + MO1-utp4 ZDB-PUB-131119-44; (increased size) WT + MO2-utp4 ZDB-PUB-131119-44
- vars1: (grey) vars1<hi558Tg/hi558Tg> ZDB-PUB-040708-1; (swollen) vars1<hi558Tg/hi558Tg> ZDB-PUB-040708-1
- vhl: (edematous) vhl<hu2117/hu2117>; y1Tg ZDB-PUB-190303-9
- vol: (quality) vol<m712> (AB) ZDB-PUB-060503-2
- vtg1: (edematous) vtg1<inr101/inr101> (TU) ZDB-PUB-190807-7
- vtg2: (inserted into perivitelline fluid) vtg2<inr103/inr103> ZDB-PUB-231102-9
- vtg3: (edematous) vtg3<inr102/inr102> (TU) ZDB-PUB-190807-7
- vwf: (hemorrhagic) WT + MO1-vwf ZDB-PUB-101108-4
- wdr43: (circular) wdr43<hi821aTg/hi821aTg> ZDB-PUB-040708-1
- wdr46: (circular) wdr46<hi1451Tg/hi1451Tg> ZDB-PUB-040708-1; (grey) wdr46<hi1451Tg/hi1451Tg> ZDB-PUB-040708-1
- wt1a: (edematous) AB/TU + MO3-wt1a ZDB-PUB-070806-12; (edematous) AB/TU + MO2-wt1a ZDB-PUB-070806-12
- yap1: (melanocyte decreased amount) yap1<sa25458/sa25458> ZDB-PUB-190615-12
- zfpm1: (morphology) zfpm1<nju204/nju204> ZDB-PUB-190107-1; (morphology) zfpm1<nju207/nju207> ZDB-PUB-190107-1; (morphology) zfpm1<nju208/nju208> ZDB-PUB-190107-1; 1 more

Further genes annotated to more specific terms (155):
abca12, acvrl1, afp4, aldh1l1, anh, apela, apo, appl1, appl2, arl6ip1, atoh8, atp6v1b2a, capn1a, cct2, cdh17, cdx4, cemip2, cenpw, chrd, col8a1a, cops6, ctnnd1, cud, ddit4, ddx18,
dgat2, dhfr, dkk3a, dtl, dvl2, eif3ha, eif3hb, enpp1, ent, ezh2, f2, flcn, flvcr1, fmr1, fn1a, fosab, foxh1, fsb, gak, gan, gon4lb, gpc4, hip1, hmgcrb, hoxa13a,
hspb7, htt, igfbp7, itr, kcnh1a, kcnh1b, kdrl, kita, klf4, kmt2d, lama5, lamc1, lepr, lmo2, lmx1bb, matn1, mcc, med12, metap1, mgaa, mmp14a, mmp14b, mt2, mtm1, nlrc3l,
nog1, npc1, nphs1, nphs2, nr3c1, optn, otub1a, otud5b, pacsin3, phf5a, pink1, pno, podxl, psen1, psmd7, ptenb, ptpn6, ptw, rab5c, rbm14a, rdh10a, rhoab, rnasel2, ror2, rp2,
rpl10a, rpl27, rpl35a, rpl38, rplp0, rplp2b, rps19, rps27.1, rps3, rps3a, rps4x, rps8a, rspo1, scarna1, scn12aa, scn5lab, scrib, septin9a, slc48a1b, smad1, smarcc1a, smg5, smg6, smoc2, snord44,
sox17, sox32, spint1a, stk25a, supt5h, syf2, szl, tbx2a, tbxta, tdgf1, trpv4, trpv6, uchl5, unc5b, unm_m383, upf1, upf2, usp11, usp2b, usp4, usp45, vangl2, vegfaa, vegfc, vik,
wnt5b, wnt8a, zfyve27, zmiz1a, zranb1b

Phenotype: yolk
Giant syncytial uncleaved cell containing nutrient store for embryonic development in the form of semicrystalline phospholipoprotein and contained within yolk granules.
Identifier: ZFA:0000084
Synonyms: yolk cell
Parent terms: is a cell
Child terms with annotated genes: ball (45); extension (226)
